StemCell_Paakkonen07_50genes
Homo sapiens, GeneSigDB

Supplement 3a. Genes expressed differentially in odontoblasts and pulp tissue in selected Gene Ontology categories. (Odontoblasts) The probe sets detecting expression only either in pulp tissue or in odontoblasts were cross-checked to exclude genes with several conflicting probe sets.

Tissue: Stem Cell
Study organism: Human
Platform: affy_U133A
Source paper: PMID 18005044, TableS3a1

Genes (34):
C8B, CD80, CDH8, COL11A1, CXCL6, EGLN3, GAS2, GZMA, HABP2, IGFALS, INSL3, IRAG2, ITGA2B, ITGB8, LAMA5, MADCAM1, MATN4, NELL2, NRG2, PCDH11X, PCDHA5, PHLDA2, PPARGC1A, PRL, PTHLH,
RIPK2, SCARF1, SEMA6A, SKI, SKIL, SPAM1, TAC1, TGFA, TRHDE
